GO term: negative regulation of epithelial cell proliferation
Species: Mus musculus
Database: Gene Ontology annotations
Description: Any process that stops, prevents or reduces the rate or extent of epithelial cell proliferation.
Identifier: GO:0050680
Synonyms: down regulation of epithelial cell proliferation; down-regulation of epithelial cell proliferation; downregulation of epithelial cell proliferation
Parent terms: is a negative regulation of cell population proliferation; is a regulation of epithelial cell proliferation
Regulates: negatively regulates epithelial cell proliferation
Child terms with annotated genes: negative regulation of endothelial cell proliferation (45); negative regulation of keratinocyte proliferation (15); negative regulation of mammary gland epithelial cell proliferation (7); negative regulation of epithelial cell proliferation involved in prostate gland development (7); negative regulation of sebum secreting cell proliferation (1); negative regulation of cholangiocyte proliferation (1); negative regulation of thyroid gland epithelial cell proliferation (1); negative regulation of type B pancreatic cell proliferation (2); negative regulation of hepatocyte proliferation (7); negative regulation of epithelial cell proliferation involved in lung morphogenesis (1)
Aspect: biological process
Evidence codes: IDA direct assay; IEA electronic annotation; IGI genetic interaction; IMP mutant phenotype; ISO sequence orthology; ISS sequence or structural similarity

Genes annotated directly (54):
- A4gnt (alpha-1,4-N-acetylglucosaminyltransferase): acts upstream of or within, IMP (occurs in stomach glandular region epithelium; negatively regulates epithelial cell proliferation) PMID:22307328; IMP (occurs in stomach pyloric region; negatively regulates epithelial cell proliferation) PMID:22307328
- Apc (APC, WNT signaling pathway regulator): acts upstream of or within, IGI with Pla2g2a (occurs in intestine) PMID:10451698; IGI with Ppard (occurs in intestine epithelium; negatively regulates epithelial cell proliferation) PMID:14758356; IGI with Mmp7 (occurs in intestine) PMID:9037065; IMP (occurs in large intestine crypt of lieberkuhn; negatively regulates epithelial cell proliferation) PMID:9060821
- Aqp11 (aquaporin 11): involved in, IMP PMID:27582095
- Ar (androgen receptor): acts upstream of or within, IMP (occurs in prostate epithelium; negatively regulates epithelial cell proliferation) PMID:17652515
- Bmp4 (bone morphogenetic protein 4): acts upstream of or within, IMP PMID:11401393
- Cdh1 (cadherin 1): acts upstream of or within, IMP PMID:22766025
- Cdkn1b (cyclin dependent kinase inhibitor 1B): acts upstream of or within, IMP PMID:10079221
- Cdkn2b (cyclin dependent kinase inhibitor 2B): involved in, IEA
- Dab2ip (disabled 2 interacting protein): involved in, ISS; IEA; ISO
- Dlg1 (discs large MAGUK scaffold protein 1): acts upstream of or within, IMP (occurs in lens anterior epithelium) PMID:14645510; IMP (occurs in lens equatorial epithelium) PMID:14645510
- Dsc1 (desmocollin 1): involved in, IMP PMID:11714727
- Dusp10 (dual specificity phosphatase 10): involved in, IMP (occurs in colon) PMID:25772234
- Esr2 (estrogen receptor 2 (beta)): acts upstream of or within, IMP (occurs in ventral prostate gland; negatively regulates epithelial cell proliferation) PMID:12370428; IMP (occurs in prostate epithelium; negatively regulates epithelial cell proliferation) PMID:12370428; IMP (occurs in prostate epithelium; negatively regulates epithelial cell proliferation) PMID:15187231 | involved in, ISO
- Fgfr3 (fibroblast growth factor receptor 3): acts upstream of or within, IMP (occurs in lens; negatively regulates epithelial cell proliferation) PMID:11290300; IMP (occurs in pancreas; negatively regulates epithelial cell proliferation) PMID:17192470; ISO
- Gas1 (growth arrest specific 1): acts upstream of or within, IMP PMID:11456441
- Gkn3 (gastrokine 3): acts upstream of or within, IDA PMID:20138039
- Gpc3 (glypican 3): acts upstream of or within, IMP (occurs in metanephros; negatively regulates epithelial cell proliferation) PMID:10402475
- Hpn (hepsin): involved in, ISS; ISO
- Ift122 (intraflagellar transport 122): acts upstream of or within, IMP (negatively regulates epithelial cell proliferation) PMID:21703454
- Ift172 (intraflagellar transport 172): acts upstream of or within, IMP (negatively regulates epithelial cell proliferation) PMID:21703454; IMP (occurs in epidermis) PMID:21703454
- Ift52 (intraflagellar transport 52): acts upstream of or within, IMP (negatively regulates epithelial cell proliferation) PMID:21703454
- Ift57 (intraflagellar transport 57): acts upstream of or within, IMP (negatively regulates epithelial cell proliferation) PMID:21703454
- Ift74 (intraflagellar transport 74): acts upstream of or within, IMP (negatively regulates epithelial cell proliferation) PMID:21703454; IMP (occurs in epidermis) PMID:21703454
- Ift80 (intraflagellar transport 80): acts upstream of or within, IMP (negatively regulates epithelial cell proliferation) PMID:21703454
- Ift88 (intraflagellar transport 88): acts upstream of or within, IMP (negatively regulates epithelial cell proliferation) PMID:21703454; IMP (occurs in epidermis) PMID:21703454
- Isl1 (ISL1 transcription factor, LIM/homeodomain): involved in, ISO; IEA
- Jund (jun D proto-oncogene, AP-1 transcription factor subunit): involved in, ISO; IEA
- Krt4 (keratin 4): involved in, IMP PMID:9727004
- Lims1 (LIM and senescent cell antigen-like domains 1): acts upstream of or within, IGI with Lims2 (negatively regulates epithelial cell proliferation) PMID:24058607
- Lims2 (LIM and senescent cell antigen like domains 2): acts upstream of or within, IGI with Lims1 (negatively regulates epithelial cell proliferation) PMID:24058607
- Lrp6 (low density lipoprotein receptor-related protein 6): acts upstream of or within, IMP (occurs in frontal process ectoderm) PMID:19700620; IMP (occurs in latero-nasal process ectoderm) PMID:19700620; IMP (occurs in medial-nasal process ectoderm) PMID:19700620
- Marveld3 (MARVEL (membrane-associating) domain containing 3): acts upstream of or within, IDA PMID:24567356; ISO
- Mef2c (myocyte enhancer factor 2C): involved in, IMP PMID:20181743
- Mtss1 (MTSS I-BAR domain containing 1): involved in, IMP PMID:20181743
- Muc16 (mucin 16): acts upstream of or within, IMP (occurs in cornea epithelium) PMID:24812549
- Nkx2-9 (NK2 homeobox 9): acts upstream of or within, IMP (occurs in bronchus epithelium; negatively regulates epithelial cell proliferation) PMID:17079460; IMP (occurs in bronchiole epithelium; negatively regulates epithelial cell proliferation) PMID:17079460
- Nkx3-1 (NK3 homeobox 1): acts upstream of or within, IMP (occurs in palatine gland; negatively regulates epithelial cell proliferation) PMID:11002344; IMP (occurs in prostate epithelium; negatively regulates epithelial cell proliferation) PMID:11002344
- Nlrc3 (NLR family, CARD domain containing 3): involved in, IMP PMID:27951586
- Nupr1 (nuclear protein transcription regulator 1): involved in, IMP PMID:27451286
- Pax6 (paired box 6): acts upstream of or within, IMP (occurs in cornea epithelium) PMID:16080917
- Ppard (peroxisome proliferator activator receptor delta): acts upstream of or within, IGI with Apc (occurs in intestine epithelium; negatively regulates epithelial cell proliferation) PMID:14758356
- Ptch1 (patched 1): acts upstream of or within, IMP (occurs in epidermis basal layer; negatively regulates epithelial cell proliferation) PMID:17631878
- Pten (phosphatase and tensin homolog): acts upstream of or within, IMP (occurs in prostate epithelium) PMID:15994948
- Rb1 (RB transcriptional corepressor 1): acts upstream of or within, IMP (occurs in gut; negatively regulates epithelial cell proliferation) PMID:17257418
- Runx3 (runt related transcription factor 3): involved in, IMP PMID:11955451
- Sav1 (salvador family WW domain containing 1): acts upstream of or within, IMP (occurs in gut; negatively regulates epithelial cell proliferation) PMID:18369314; IMP (occurs in skin; negatively regulates epithelial cell proliferation) PMID:18369314
- Sox9 (SRY (sex determining region Y)-box 9): acts upstream of or within, IMP (occurs in crypt of lieberkuhn) PMID:17681175
- Suz12 (SUZ12 polycomb repressive complex 2 subunit): involved in, ISO; IEA
- Tgfb1 (transforming growth factor, beta 1): involved in, ISS; ISO; IEA
- Tgfb2 (transforming growth factor, beta 2): involved in, ISS; IEA; ISO
- Tgfbr3 (transforming growth factor, beta receptor III): involved in, IMP PMID:17295310
- Tmigd1 (transmembrane and immunoglobulin domain containing 1): acts upstream of or within, IMP (occurs in intestinal epithelial cell) PMID:33129760 | involved in, IEA
- Wnt10b (WNT family member 10B): acts upstream of or within, IDA PMID:18155657
- Wnt5a (WNT family member 5A): acts upstream of or within, IDA (occurs in mammary gland duct; negatively regulates epithelial cell proliferation) PMID:17898001; IMP (occurs in mammary gland duct; negatively regulates epithelial cell proliferation) PMID:17898001

Genes annotated directly: involved in, ISO (14):
Ptn, Rida, Celf1, Tinf2, Rgn, Pex2, Men1, Fgfr2, Npm1, Dab2, Atf2, Tsc2, Wfdc1, Ahr

Genes annotated directly: involved in, IEA; ISO (10):
B2m, Cdc73, Cdk6, Cdkn1c, Eppk1, Gdf5, Maged1, Mcc, Sfrp1, Sfrp2

Further genes annotated to more specific terms (76):
- Acvrl1 (activin A receptor, type II-like 1)
- Ager (advanced glycosylation end product-specific receptor)
- Aimp1 (aminoacyl tRNA synthetase complex-interacting multifunctional protein 1)
- Alox5 (arachidonate 5-lipoxygenase)
- Apoe (apolipoprotein E)
- Apoh (apolipoprotein H)
- Atoh8 (atonal bHLH transcription factor 8)
- Atp5f1a (ATP synthase F1 subunit alpha)
- Atp5if1 (ATP synthase inhibitory factor subunit 1)
- Brca2 (breast cancer 2, early onset)
- Cask (calcium/calmodulin dependent serine protein kinase)
- Cav1 (caveolin 1, caveolae protein)
- Cav2 (caveolin 2)
- Ccl2 (C-C motif chemokine ligand 2)
- Cd109 (CD109 antigen)
- Cdkn2a (cyclin dependent kinase inhibitor 2A)
- Ceacam1 (CEA cell adhesion molecule 1)
- Ceacam2 (CEA cell adhesion molecule 2)
- Cnmd (chondromodulin)
- Col4a3 (collagen, type IV, alpha 3)
- Cpb2 (carboxypeptidase B2)
- Ctsl (cathepsin L)
- Cxcr3 (C-X-C motif chemokine receptor 3)
- Dlk1 (delta like non-canonical Notch ligand 1)
- Dll4 (delta like canonical Notch ligand 4)
- Eaf2 (ELL associated factor 2)
- Efnb2 (ephrin B2)
- Eng (endoglin)
- Etv4 (ets variant 4)
- Flt1 (FMS-like tyrosine kinase 1)
- Gata3 (GATA binding protein 3)
- Gata6 (GATA binding protein 6)
- Gdf2 (growth differentiation factor 2)
- Ghrl (ghrelin)
- Gja1 (gap junction protein, alpha 1)
- Il12a (interleukin 12a)
- Il12b (interleukin 12b)
- Intu (inturned planar cell polarity protein)
- Kdf1 (keratinocyte differentiation factor 1)
- Klf9 (Kruppel-like transcription factor 9)
- Krit1 (KRIT1, ankyrin repeat containing)
- Med1 (mediator complex subunit 1)
- Mmrn2 (multimerin 2)
- Nf1 (neurofibromin 1)
- Nfib (nuclear factor I/B)
- Ngfr (nerve growth factor receptor (TNFR superfamily, member 16))
- Nppb (natriuretic peptide type B)
- Nr2f2 (nuclear receptor subfamily 2, group F, member 2)
- Pdcd10 (programmed cell death 10)
- Phb2 (prohibitin 2)
- Pparg (peroxisome proliferator activated receptor gamma)
- Prl (prolactin)
- Ptprk (protein tyrosine phosphatase receptor type K)
- Ptprm (protein tyrosine phosphatase receptor type M)
- Rap1gap (Rap1 GTPase-activating protein)
- Rgcc (regulator of cell cycle)
- Robo1 (roundabout guidance receptor 1)
- Serpinf1 (serine (or cysteine) peptidase inhibitor, clade F, member 1)
- Sfn (stratifin)
- Slurp1 (secreted Ly6/Plaur domain containing 1)
- Smo (smoothened, frizzled class receptor)
- Snai2 (snail family zinc finger 2)
- Sparc (secreted acidic cysteine rich glycoprotein)
- Stat1 (signal transducer and activator of transcription 1)
- Stk11 (serine/threonine kinase 11)
- Sulf1 (sulfatase 1)
- Synj2bp (synaptojanin 2 binding protein)
- Tgfbr1 (transforming growth factor, beta receptor I)
- Thbs1 (thrombospondin 1)
- Tnf (tumor necrosis factor)
- Tnmd (tenomodulin)
- Vash1 (vasohibin 1)
- Vdr (vitamin D (1,25-dihydroxyvitamin D3) receptor)
- Wdr13 (WD repeat domain 13)
- Wdr77 (WD repeat domain 77)
- Zfas1 (zinc finger, NFX1-type containing 1, antisense RNA 1)
